Gene set: NCIH1944_LUNG
Species: Homo sapiens
Database: Harmonizome dataset CCLE Cell Line Proteomics
Description: Lung Adenocarcinoma cell line (Cancer Cell Line Encyclopedia)
Link: https://depmap.org/portal/cell_line/NCIH1944_LUNG
Set type: cell line
Association: gene-cell line associations by differential expression of genes across cell lines
Measurement: protein expression by mass spectrometry

Genes (322):
TRAPPC3 TYSND1 DUS1L PBK ARF5 RABGAP1L DNAJB2 LYZ POLR2F PAK6 TCEAL1 RUFY3 CACNA1A STK10 RXRG PEA15 PAX8 FMNL3 STK26 CDKN2A ZNHIT1 ABT1 RUBCN TMEM168 ZNF740
MKRN2 BAG4 SH3RF1 SLX9 TRIM2 FIGNL1 CASP9 TRMT13 TDP1 VPS37A ARFRP1 TMEM161A HFE SPIN1 HSD17B10 GPD1L TEFM BAHD1 CDK19 SH2D2A SFXN3 ARHGAP21 ZNF593 TRMT2B COL1A2
DLG2 SELENOS TRA2B PXK TBC1D22B PRP4K LYPLA1 HID1 CSPP1 NCOA2 PIK3CD ST13 RRM1 FAM168A TMED10 COPS6 CAPZB NADK WDR47 CEP72 DNAJA4 CLIP2 MARS2 LSM14B SPRYD4
DENND11 EPB41L2 PTCD3 ADH5 ATP6V1C1 KLHL20 UBP1 TFDP2 PRMT6 HEMGN AIF1 SNRNP70 GPX4 PATL1 IDH3B SNRPE ABHD13 UBR7 USP47 ADAT1 DYNLL2 KIF15 NR5A1 WDR3 CDC42BPG
CGGBP1 GDF1 B3GNT2 COL8A1 HJURP TMEM51 GCLM TEPSIN MBD2 PRDM2 TEX2 MICA ZNF462 METTL18 POLR2A MYCBP TOR1AIP2 SEC14L2 AFAP1L1 HBS1L ZNF445 COMMD1 AS3MT NUF2 TBL2
ABCD4 UBE2N NSMCE4A SLC50A1 NID1 PEX3 HCRT MB21D2 NTMT1 DYNC1LI2 POLR1G NCAPG2 ITGAV CTHRC1 PARD3 SFXN5 CCDC124 SAC3D1 SLC25A46 CLIC3 CEP78 ANKH ARID3A NSD3 DCP1B
DHODH NCOR1 HMGXB4 PPA1 BID ERCC6L ANXA9 NT5DC1 CIAO3 NIPSNAP2 MAN2A2 MAGEC1 PLD3 PSMB7 METTL13 EFHD2 RPA2 MACROH2A1 POT1 BRK1 LDLR CHTF8 RPS25 CWC15 GARS1
MED29 GAB2 SCRIB SPC24 RAB8B POLR1B CASKIN1 CHFR PLEKHA2 PMPCB SLF2 SDR39U1 TTC4 MTMR12 KIF4A ASAP2 KIRREL1 SPATS2L SLC25A5 THAP11 COTL1 CLDN7 KAZN OXCT1 LTA4H
UBA5 CNBP PUS7L PKP3 BPHL SNRNP35 SLC38A2 DARS2 CHAF1B CDK5RAP2 EIF4A2 RAD17 UTP20 SETMAR KIF4B GOLGA7B EPC1 SMARCC2 RRAS PLK1 FHL3 RPAP3 ITGB6 DNAJC17 HTATSF1
FXR1 REPIN1 DNAJC13 EXOSC6 SMARCE1 PEX2 USP51 FIZ1 INPP5D DTD1 SAP30L SMG9 CD2BP2 SASH3 IFT46 PSME3 KCTD13 ATP6V1B2 COBLL1 HCFC1 SPAG9 EP300 ABLIM2 DUSP22 ZRSR2
VPS11 PPFIBP2 NIF3L1 NIPSNAP3B GLCCI1 PRPF18 NUFIP1 ARL13B MAGEA8 DDAH2 EPCAM SORBS2 UBE2V1 HBG1 WWP2 ARSB ASAP1 LPCAT1 BTBD2 HLA-DRB3 COL6A2 MIS18BP1 ATP6V1E1 SPC25 MRPS5
RPIA CCDC71L NIBAN1 CYB5R3 GTF2B ESPN SNIP1 COXFA4 CPSF6 ERAP2 DDX20 TTC7B PRKAB1 AP1S1 PTRHD1 ENOPH1 GMFB GMPR2 MMACHC GET4 TTC1 CENPV TYK2 RFC5 RMI1
POSTN ANKRD49 RAB3GAP1 CDYL ERI1 LY75 TRIP4 PAGR1 B4GALT5 RANBP3 TMEM127 PFKL KLHL36 ZFYVE16 RBM42 ICE2 IQGAP3 PPID REV1 TSC22D4 THSD4 SEC16A
